# clopidogrel

Organism: Homo sapiens
Source: DSigDB
Evidence: approved drug, ChEMBL activity

Targets (7):
- CYP1A2 (cytochrome P450 family 1 subfamily A member 2)
- CYP2B6 (cytochrome P450 family 2 subfamily B member 6)
- CYP2C19 (cytochrome P450 family 2 subfamily C member 19)
- CYP2C9 (cytochrome P450 family 2 subfamily C member 9)
- CYP2D6 (cytochrome P450 family 2 subfamily D member 6 (gene/pseudogene))
- CYP3A4 (cytochrome P450 family 3 subfamily A member 4): Drug metabolism 0.0 Unspecified
- CYP3A5 (cytochrome P450 family 3 subfamily A member 5)
